GO term: U1 snRNA 3'-end processing
Species: Caenorhabditis elegans
Database: Gene Ontology annotations
Description: Any process involved in forming the mature 3' end of a U1 snRNA molecule.
Identifier: GO:0034473
Synonyms: U1 snRNA 3' end processing
Parent terms: is a snRNA 3'-end processing
Aspect: biological process
Evidence codes: IBA biological aspect of ancestor

Genes annotated directly (3):
- exos-7 (Ribosomal RNA-processing protein 42): involved in, IBA
- exos-8 (Ribosomal RNA-processing protein 43): involved in, IBA
- exos-9 (Exosome complex component RRP45): involved in, IBA
